Organism: Mus musculus
Source: Alliance of Genome Resources curated wild-type expression
Aspect: anatomical structure

Genes expressed here (8):
- Aspn (asporin): (TS21, RNA in situ) PMID:11152695
- Bmp7 (bone morphogenetic protein 7): (TS21, RNA in situ) PMID:7490098
- Cmklr1 (chemerin chemokine-like receptor 1): (TS21, RNA in situ) PMID:9144535
- Cpxm1 (carboxypeptidase X, M14 family member 1): (TS21, RNA in situ) PMID:10073577
- Flnb (filamin, beta): (TS21, knock-in reporter) PMID:17635842
- Meox1 (mesenchyme homeobox 1): (TS21, RNA in situ) PMID:1363541
- Sned1 (sushi, nidogen and EGF-like domains 1): (TS21, knock-in reporter) PMID:33012048
- Timp1 (tissue inhibitor of metalloproteinase 1): (TS21, RNA in situ) PMID:1480037

Structure: scapula pre-cartilage condensation
Identifier: EMAPA:18027
Parent terms: is a pectoral-thoracic pre-cartilage condensation; part of thoracic segment skeleton
